GO term: histone H3K9 deacetylase activity, NAD-dependent
Species: Homo sapiens
Database: Gene Ontology annotations
Description: Catalysis of the reaction: histone H3 N6-acetyl-L-lysine (position 9) + NAD+ + H2O = histone H3 L-lysine (position 9) + 2''-O-acetyl-ADP-D-ribose + nicotinamide. This reaction transfers an acetyl group attached to a lysine residue in H3K9 to NAD, producing nicotinamide.
Identifier: GO:0046969
Synonyms: NAD-dependent H3-K9 histone deacetylase activity; NAD-dependent histone deacetylase activity (H3-K9 specific); NAD-dependent histone H3K9 deacetylase activity
Parent terms: is a histone deacetylase activity, NAD-dependent; is a histone H3K deacetylase activity
Aspect: molecular function
Evidence codes: IBA biological aspect of ancestor; IDA direct assay; IEA electronic annotation; IMP mutant phenotype; ISS sequence or structural similarity

Genes annotated directly (2):
- SIRT1 (sirtuin 1): enables, IDA PMID:15469825; ISS; IBA; IEA
- SIRT6 (sirtuin 6): enables, IDA PMID:18337721; IDA PMID:23892288; IDA PMID:26456828; IMP PMID:29555651; 4 more
